Organism: Homo sapiens
Source: Comparative Toxicogenomics Database

Marker or mechanism genes (10):
- TNFSF4 (TNF superfamily member 4): PMID 12031769
- TNFSF8 (TNF superfamily member 8): PMID 12031769
- TNFRSF4 (TNF receptor superfamily member 4): PMID 12031769
- TNFRSF8 (TNF receptor superfamily member 8): PMID 12031769, 9826579
- IFNAR1 (interferon alpha and beta receptor subunit 1): PMID 18722370
- CD27 (CD27 molecule): PMID 12031769
- TNFSF9 (TNF superfamily member 9): PMID 12031769
- TNFRSF9 (TNF receptor superfamily member 9): PMID 12031769
- CD70 (CD70 molecule): PMID 12031769
- OAS1 (2'-5'-oligoadenylate synthetase 1): PMID 15732009

Disease: Virus Diseases
Identifier: MESH:D014777
